Diabetes Mellitus, Type 1
Homo sapiens, miEAA, HMDD precursor

microRNAs (21):
- hsa-let-7g
- hsa-mir-100
- hsa-mir-1275
- hsa-mir-146a
- hsa-mir-148a
- hsa-mir-149
- hsa-mir-150
- hsa-mir-155
- hsa-mir-181a-2
- hsa-mir-192
- hsa-mir-200a
- hsa-mir-20a
- hsa-mir-21
- hsa-mir-210
- hsa-mir-23a
- hsa-mir-23b
- hsa-mir-326
- hsa-mir-342
- hsa-mir-34a
- hsa-mir-375
- hsa-mir-487a
